Organism: Saccharomyces cerevisiae
Source: YeastEnrichr library PPI Hubs BioGRID 2018
Set type: interaction partners of the named gene

Genes (77):
ALK2, ARP7, BFR1, BOI1, BRE5, BUD14, CCR4, CDC42, CDC5, CDH1, CEG1, CKA2, CKB1, CRM1, DHH1, DSN1, DUF1, FIN1, FKS1, GCN5, HHF1, HHF2, HHT1, HHT2, HSP104,
HSP82, ISW1, KEL1, KRI1, LGE1, MRPL16, MRPS5, NAB2, NOP15, NOP2, PRK1, PRT1, PSY2, PUF3, RAD59, REG1, RHO2, RHO4, RIO2, RPB3, RPL16A, RPP0, RTK1, SAK1, SAP185,
SBP1, SCP160, SDP1, SIT4, SLX9, SMT3, SPA2, SPT10, SPT16, SPT21, SRP54, SRP72, SSA1, SSB2, SSC1, SSN3, SSZ1, TAF5, TMA108, TMA46, TOR1, TOR2, TWF1, UBC9, UBP3,
ULP2, VAM6

Gene set: BEM2
